GO term: central element
Species: Macaca mulatta
Database: Gene Ontology annotations
Description: A structural unit of the synaptonemal complex found between the lateral elements.
Identifier: GO:0000801
Parent terms: is a cellular anatomical structure; part of synaptonemal complex
Aspect: cellular component
Evidence codes: IBA biological aspect of ancestor; IEA electronic annotation

Genes annotated directly (1):
- FARSA (phenylalanyl-tRNA synthetase subunit alpha): located in, IEA

Genes annotated directly: is active in, IBA | located in, IEA (5):
- C7H14orf39 (chromosome 7 C14orf39 homolog)
- SYCE3 (synaptonemal complex central element protein 3)
- SYCP1 (synaptonemal complex protein 1)
- TEX11 (testis expressed 11)
- TEX12 (testis expressed 12)
